# Myelodysplastic syndromes

Organism: Homo sapiens
Source: Enrichr library Rare Diseases GeneRIF ARCHS4 Predictions
Set type: genes associated with a disease
Resource: https://www.ncbi.nlm.nih.gov/gene/about-generif

Genes (200):
AP5B1, ADAM8, ADAR, PIM3, STAT5B, STAT5A, DOK3, ITGAX, RAB35, LGALS9, ARHGEF1, PIK3R5, LYN, TICAM1, ARHGAP45, LRCH4, CHST11, RIN3, ATG16L2, RHOG, HCK, ACSL1, HLA-B, MYO1G, CD4,
ADCY7, MYO1F, GRAMD1A, RELB, MCL1, IRF5, VSIR, IL17RA, LAPTM5, GRN, TLR2, PRMT2IP, RELT, HELZ2, TYK2, SLC15A3, UNC93B1, WIPF1, FBRS, NFKBIE, TNFAIP2, HCLS1, SIPA1, EMILIN2, ARRB2,
GRK6, HLA-A, STK40, BACH1, EHD1, TNFRSF14, STXBP2, CSK, CFP, AOAH, NCF2, TGFB1, ISY1-RAB43, NRROS, KHNYN, CMTR1, APBB1IP, ADGRE2, SH3BP1, GMIP, TAP1, DENND3, NCKAP1L, PPP6R1, FGR,
UNC13D, ARHGAP27, TLN1, TLR4, SMAP2, PLCB2, ZC3H12A, TBXAS1, PARP12, TLR8, ARAP1, SPI1, EHBP1L1, NADK, NFKB1, CD53, MAPKAPK2, TEP1, LCP2, TNIP1, FERMT3, MAP2K3, HLA-E, GAK, TYMP,
NFAM1, GBP2, CYTH1, GPSM3, NOD2, PARVG, ICAM1, THEMIS2, CHST15, APOBR, OSCAR, VAV1, BCL3, WAS, ARHGEF2, GRK2, STX11, NINJ1, FMNL1, TRAPPC10, DOCK8, TRIM25, PILRA, CTSS, ADGRE5,
IL6R, XPO6, MAN2B1, CYTH4, RAPGEF1, PTPN6, PARP10, DNM2, SHKBP1, ZDHHC18, DOCK2, IGF2R, ELF4, NCF4, MSN, EFHD2, NCF1C, LCP1, IRF1, RNF19B, VASP, ARHGAP25, IKZF1, RNF149, AQP9,
RPS6KA1, PTAFR, ARHGAP4, LILRB2, LSP1, TRAF1, CYBA, PTPN1, PIK3CD, CEBPB, NCF1, DCAF15, MX2, SIGLEC9, MYO9B, MGAT1, TCIRG1, GNAI2, ADORA2A, DHX58, LILRB3, PBX2, N4BP1, ELL, AKNA,
OGFR, PARP14, STAT6, MAP3K3, SYK, NFKB2, SBNO2, LITAF, CSF2RB, PLEKHO2, C5AR1, NLRC5, SECTM1, PIK3AP1, CORO1A, PRKCD, RASSF5, NBEAL2, AMPD3, NCF1B, ARHGAP30, PPP1R18, TNFRSF1B, IL10RA, KLF13
